substance-related disorder
Homo sapiens, Alliance of Genome Resources disease annotations

A disease of mental health involving the abuse or dependence on a substance that is ingested in order to produce a high, alter one's senses, or otherwise affect functioning.

Identifier: DOID:303
Synonyms: organic mental disorders, substance induced; PSAB; substance-related disorders; substance use disorder; substance use disorders
Parent terms: is a disease of mental health; is a Chemically-Induced Disorders
Child terms with annotated genes: withdrawal disorder (84); substance abuse (369); substance-induced psychosis (90); Alcohol-Related Disorders (564); Narcotic-Related Disorders (98); Cocaine-Related Disorders (83); neonatal abstinence syndrome (5); substance dependence (250)
Further genes annotated only to more specific terms: 592
Evidence codes: IAGP association of genotype and phenotype; IDA direct assay; IEA electronic annotation; IEP expression pattern

Associated genes (111):
- PRMT6 (protein arginine methyltransferase 6): marker via orthology, IEA based on Prmt6 (Rno)
- ABAT (4-aminobutyrate aminotransferase): implicated via orthology, IEA based on Abat (Rno)
- CDH13 (cadherin 13): implicated via orthology, IEA based on Cdh13 (Rno)
- CYBB (cytochrome b-245 beta chain): marker via orthology, IEA based on Cybb (Rno)
- BDNF (brain derived neurotrophic factor): marker via orthology, IEA based on Bdnf (Rno) | implicated via orthology, IEA based on Bdnf (Rno)
- CYP2E1 (cytochrome P450 family 2 subfamily E member 1): implicated, IDA PMID:25236742 | marker via orthology, IEA based on Cyp2e1 (Rno)
- JUN (Jun proto-oncogene, AP-1 transcription factor subunit): marker via orthology, IEA based on Jun (Rno)
- GSK3B (glycogen synthase kinase 3 beta): implicated via orthology, IEA based on Gsk3b (Rno)
- SIRT1 (sirtuin 1): marker via orthology, IEA based on Sirt1 (Rno)
- EHMT2 (euchromatic histone lysine methyltransferase 2): marker via orthology, IEA based on Ehmt2 (Rno)
- GRK5 (G protein-coupled receptor kinase 5): marker, IEP PMID:23727505
- OPRL1 (opioid related nociceptin receptor 1): implicated, IDA PMID:29197086 | marker via orthology, IEA based on Oprl1 (Rno)
- ADH1A (alcohol dehydrogenase 1A (class I), alpha polypeptide): marker via orthology, IEA based on Adh1c (Rno)
- IL1B (interleukin 1 beta): marker via orthology, IEA based on Il1b (Rno)
- MYD88 (MYD88 innate immune signal transduction adaptor): marker via orthology, IEA based on Myd88 (Rno)
- GRK3 (G protein-coupled receptor kinase 3): marker, IEP PMID:23727505
- OPRK1 (opioid receptor kappa 1): implicated via orthology, IEA based on Oprk1 (Rno)
- TPH2 (tryptophan hydroxylase 2): implicated, IAGP PMID:29697747
- PER2 (period circadian regulator 2): marker, IEP PMID:30597578
- GABRA1 (gamma-aminobutyric acid type A receptor subunit alpha1): marker via orthology, IEA based on Gabra1 (Rno)
- GRM2 (glutamate metabotropic receptor 2): implicated via orthology, IEA based on Grm2 (Rno)
- S100B (S100 calcium binding protein B): marker via orthology, IEA based on S100b (Rno)
- CASP3 (caspase 3): marker via orthology, IEA based on Casp3 (Rno)
- MIR223 (microRNA 223): marker, IEP PMID:27679493
- DISC1 (DISC1 scaffold protein): marker, IEP PMID:15657124
- PLA2G6 (phospholipase A2 group VI): marker via orthology, IEA based on Pla2g6 (Rno)
- RELA (RELA proto-oncogene, NF-kB subunit): marker via orthology, IEA based on Rela (Rno)
- NTRK3 (neurotrophic receptor tyrosine kinase 3): marker via orthology, IEA based on Ntrk3 (Rno)
- AQP4 (aquaporin 4): marker via orthology, IEA based on Aqp4 (Rno)
- SNCA (synuclein alpha): marker, IEP PMID:12684441
- ADH4 (alcohol dehydrogenase 4 (class II), pi polypeptide): marker via orthology, IEA based on Adh4 (Rno)
- DRD4 (dopamine receptor D4): implicated, IAGP PMID:19393859 | marker via orthology, IEA based on Drd4 (Rno)
- NR3C1 (nuclear receptor subfamily 3 group C member 1): implicated, IAGP PMID:20731635 | implicated via orthology, IEA based on Nr3c1 (Rno)
- MT-CO2 (mitochondrially encoded cytochrome c oxidase II): marker via orthology, IEA based on Mt-co2 (Rno)
- KCNMA1 (potassium calcium-activated channel subfamily M alpha 1): implicated via orthology, IEA based on slo (Dme)
- GABRA6 (gamma-aminobutyric acid type A receptor subunit alpha6): marker via orthology, IEA based on Gabra6 (Rno)
- TLR4 (toll like receptor 4): marker via orthology, IEA based on Tlr4 (Rno)
- GABRA2 (gamma-aminobutyric acid type A receptor subunit alpha2): marker via orthology, IEA based on Gabra2 (Rno)
- PTEN (phosphatase and tensin homolog): implicated via orthology, IEA based on Pten (Rno)
- NTRK1 (neurotrophic receptor tyrosine kinase 1): marker via orthology, IEA based on Ntrk1 (Rno)
- MIR146A (microRNA 146a): marker, IEP PMID:32937997
- NPSR1 (neuropeptide S receptor 1): marker via orthology, IEA based on Npsr1 (Rno)
- PPA2 (inorganic pyrophosphatase 2): implicated, IAGP
- CSF1R (colony stimulating factor 1 receptor): marker via orthology, IEA based on Csf1r (Rno)
- CRHBP (corticotropin releasing hormone binding protein): implicated, IAGP PMID:24766650
- GPX4 (glutathione peroxidase 4): marker via orthology, IEA based on Gpx4 (Rno)
- LHX8 (LIM homeobox 8): marker via orthology, IEA based on Lhx8 (Rno)
- CHRNA7 (cholinergic receptor nicotinic alpha 7 subunit): marker via orthology, IEA based on Chrna7 (Rno)
- CRH (corticotropin releasing hormone): marker via orthology, IEA based on Crh (Rno)
- ACHE (acetylcholinesterase (Yt blood group)): marker via orthology, IEA based on Ache (Rno)
- FN1 (fibronectin 1): marker via orthology, IEA based on Fn1 (Rno)
- CFL1 (cofilin 1): marker via orthology, IEA based on Cfl1 (Rno)
- LINC02210-CRHR1 (LINC02210-CRHR1 readthrough): marker via orthology, IEA based on Crhr1 (Rno)
- CD4 (CD4 molecule): marker via orthology, IEA based on Cd4 (Rno)
- PDYN (prodynorphin): implicated via orthology, IEA based on Pdyn (Rno) | implicated, IAGP PMID:11992566
- FAAH (fatty acid amide hydrolase): implicated, IAGP PMID:12060782; IAGP PMID:16972078; IAGP
- SNCG (synuclein gamma): implicated via orthology, IEA based on Sncg (Rno)
- PLA2G4A (phospholipase A2 group IVA): marker via orthology, IEA based on Pla2g4a (Rno)
- GABRA3 (gamma-aminobutyric acid type A receptor subunit alpha3): marker via orthology, IEA based on Gabra3 (Rno)
- DRD1 (dopamine receptor D1): marker via orthology, IEA based on Drd1 (Rno)
- NPS (neuropeptide S): implicated via orthology, IEA based on Nps (Rno)
- ADH1B (alcohol dehydrogenase 1B (class I), beta polypeptide): marker via orthology, IEA based on Adh1c (Rno)
- CRHR1 (corticotropin releasing hormone receptor 1): marker via orthology, IEA based on Crhr1 (Rno)
- REST (RE1 silencing transcription factor): marker via orthology, IEA based on Rest (Rno)
- GRK2 (G protein-coupled receptor kinase 2): marker, IEP PMID:23727505
- NTSR2 (neurotensin receptor 2): marker via orthology, IEA based on Ntsr2 (Rno)
- HTR3B (5-hydroxytryptamine receptor 3B): implicated, IAGP PMID:20838391
- MECP2 (methyl-CpG binding protein 2): implicated via orthology, IEA based on Mecp2 (Rno)
- TNF (tumor necrosis factor): marker via orthology, IEA based on Tnf (Rno)
- GPX3 (glutathione peroxidase 3): marker via orthology, IEA based on Gpx3 (Rno)
- MIR21 (microRNA 21): marker, IEP PMID:32937997
- NTRK2 (neurotrophic receptor tyrosine kinase 2): marker via orthology, IEA based on Ntrk2 (Rno)
- KCNU1 (potassium calcium-activated channel subfamily U member 1): implicated via orthology, IEA based on slo (Dme)
- NGFR (nerve growth factor receptor): marker via orthology, IEA based on Ngfr (Rno)
- FOS (Fos proto-oncogene, AP-1 transcription factor subunit): marker via orthology, IEA based on Fos (Rno)
- NTF3 (neurotrophin 3): marker via orthology, IEA based on Ntf3 (Rno)
- SLC18A2 (solute carrier family 18 member A2): marker via orthology, IEA based on Slc18a2 (Rno)
- CHRFAM7A (CHRNA7 (exons 5-10) and FAM7A (exons A-E) fusion): marker via orthology, IEA based on Chrna7 (Rno)
- HTR2C (5-hydroxytryptamine receptor 2C): implicated via orthology, IEA based on Htr2c (Rno)
- SLC18A3 (solute carrier family 18 member A3): marker via orthology, IEA based on Slc18a3 (Rno)
- SLC2A1 (solute carrier family 2 member 1): implicated via orthology, IEA based on Slc2a1 (Rno)
- MIR182 (microRNA 182): marker, IEP PMID:32937997
- GDNF (glial cell derived neurotrophic factor): implicated via orthology, IEA based on Gdnf (Rno)
- NR3C2 (nuclear receptor subfamily 3 group C member 2): implicated, IAGP PMID:24766650
- DRD3 (dopamine receptor D3): marker via orthology, IEA based on Drd3 (Rno)
- NFKBIA (NFKB inhibitor alpha): marker via orthology, IEA based on Nfkbia (Rno)
- PARP1 (poly(ADP-ribose) polymerase 1): marker via orthology, IEA based on Parp1 (Rno)
- CA3 (carbonic anhydrase 3): marker via orthology, IEA based on Ca3 (Rno)
- AVP (arginine vasopressin): implicated, IAGP PMID:24766650
- IL18 (interleukin 18): marker via orthology, IEA based on Il18 (Rno)
- SLC6A4 (solute carrier family 6 member 4): implicated, IDA PMID:20838391
- MIR125A (microRNA 125a): marker via orthology, IEA based on Mir125a (Rno)
- DRD2 (dopamine receptor D2): implicated via orthology, IEA based on Drd2 (Rno)
- GRM5 (glutamate metabotropic receptor 5): marker via orthology, IEA based on Grm5 (Rno)
- GALR1 (galanin receptor 1): implicated, IAGP PMID:24766650
- SLC23A2 (solute carrier family 23 member 2): marker via orthology, IEA based on Slc23a2 (Rno)
- FASLG (Fas ligand): implicated via orthology, IEA based on Faslg (Rno)
- IL6 (interleukin 6): marker via orthology, IEA based on Il6 (Rno)
- CASP8 (caspase 8): marker via orthology, IEA based on Casp8 (Rno)
- CHAT (choline O-acetyltransferase): marker via orthology, IEA based on Chat (Rno)
- SLC7A11 (solute carrier family 7 member 11): implicated via orthology, IEA based on Slc7a11 (Rno)
- EGR1 (early growth response 1): marker via orthology, IEA based on Egr1 (Rno)
- ALDH2 (aldehyde dehydrogenase 2 family member): implicated, IAGP
- HMGB1 (high mobility group box 1): marker via orthology, IEA based on Hmgb1 (Rno)
- POMC (proopiomelanocortin): marker via orthology, IEA based on Pomc (Rno) | marker, IEP PMID:30597578
- CCL2 (C-C motif chemokine ligand 2): marker via orthology, IEA based on Ccl2 (Rno)
- PNOC (prepronociceptin): implicated via orthology, IEA based on Pnoc (Rno)
- HDAC1 (histone deacetylase 1): marker via orthology, IEA based on Hdac1 (Rno)
- GPX1 (glutathione peroxidase 1): marker via orthology, IEA based on Gpx1 (Rno)
- ADH1C (alcohol dehydrogenase 1C (class I), gamma polypeptide): marker via orthology, IEA based on Adh1c (Rno)
- NGF (nerve growth factor): marker, IEP PMID:18639986 | marker via orthology, IEA based on Ngf (Rno)

Shown not to apply (1):
- TPH2 : not implicated, IAGP PMID:18782386
